F-actin capping protein complex
Aspergillus nidulans FGSC A4, Gene Ontology annotations

A heterodimer consisting of alpha and beta subunits that binds to and caps the barbed ends of actin filaments, thereby regulating the polymerization of actin monomers but not severing actin filaments.

Identifier: GO:0008290
Parent terms: is a protein-containing complex; part of actin cytoskeleton
Aspect: cellular component
Evidence codes: IBA biological aspect of ancestor; IEA electronic annotation

Genes annotated directly (2):
- cap1: part of, IBA; IEA
- cap2 (F-actin-capping protein subunit beta): part of, IBA; IEA
